Regulator: Ctnnb1 (catenin beta 1)
Organism: Mus musculus
Source: RegNetwork

Targets (157):
Acp1, Amer1, Apc, Apc2, Arhgap10, Arhgap32, Arl6, Axin1, Axin2, Bbs2, Birc5, Bmpr1a, Boc, Btrc, Casp3, Cby1, Ccnd1, Ccnd2, Ccnd3, Cdc42, Cdh1, Cdh15, Cdh2, Cdh4, Cdh5,
Cdo1, Cdon, Chd8, Cops2, Crebbp, Csnk1a1, Csnk1e, Csnk2a1, Csnk2a2, Csnk2b, Ctnna1, Ctnna2, Ctnna3, Ctnnb1, Ctnnbip1, Ctnnd1, Cul1, Cul4a, Dact2, Dact3, Dcx, Dkk1, Egfr, Ep300, Erbb2,
Esr1, Ezr, Fbxw11, Fer, Flt3, Fn1, Foxm1, Frat2, Fyn, Gast, Grin1, Grin2b, Gsk3b, Hmgb2, Hnf1a, Htt, Igf1r, Iqgap1, Irs1, Jun, Kif3b, Kifap3, Klf5, Lef1, LOC100047957,
Lrrk2, Magi1, Map2k5, Map2k6, Mapk11, Mapk12, Mapk14, Mapk8, Mapk9, Met, Mmp7, Neurl2, Nf2, Pax3, Pcp2, Pecam1, Peg12, Pik3r1, Pin1, Pitx2, Pkd1, Pou5f1, Prkaca, Prkacb, Prkx,
Prop1, Psen1, Psma1, Psma4, Psma6, Psma7, Psma8, Psmb1, Psmb10, Psmb2, Psmb4, Psmb5, Psmb7, Psmc1, Psmc4, Psmc5, Psmc6, Psmd10, Psmd12, Psmd14, Psmd2, Psmd3, Psmd5, Psmd6, Psmd7,
Psmd8, Psme4, Ptpn1, Ptprb, Ptprf, Ptprm, Ptprq, Rab11a, Rab8a, Rac1, Rela, Ruvbl1, Scrib, Smarca4, Sox2, Sox9, Src, Tax1bp3, Tbl1x, Tbl1xr1, Tbx2, Tcf4, Tcf7, Tcf7l1, Tcf7l2,
Tjp1, Ubc, Usp9x, Vegfa, Wnt4, Wnt9a, Ywhab
